# endocardial cell differentiation (GO:0060956)

Organism: Danio rerio
Source: FishEnrichr library GO Biological Process GeneRIF
Set type: genes linked to the term through PubMed papers that mention both

Genes (13):
192346, bmp4, cemip2, etsrp, fbn3, gata5, has2, notch1a, npnta, nr2f1a, serpine1, smarcd3b, tmsb4x
